Organism: Mus musculus (genes given as human orthologs)
Source: Harmonizome dataset Allen Brain Atlas Adult Mouse Brain Tissue Gene Expression Profiles
Set type: tissue
Association: gene-tissue associations by differential expression of gene across tissues
Measurement: gene expression by in situ hybridization

High expression (251):
SPIN4, MPL, HYCC2, LRRC43, SCGB3A2, TAAR5, CXCL2, RAB34, PI15, ZBTB11, ADAMTS3, CDC14B, CD36, DMBX1, SLX4IP, UCN, FAM3C, PRSS21, CHAF1B, MROH6, GREM2, COL4A2, DNAI2, ESPNL, NRG3,
ADAM2, PCNP, LIPH, EXD1, KCNK9, CLDN7, MBOAT1, CDC7, UBL4B, LRR1, OR1J1, ASCC3, MICOS10, TRPM1, HLTF, TPGS2, CTH, PHLPP2, LRRC47, FAM89A, CLSTN3, NEUROG1, ULK4, NEURL2, MSC,
VAV1, TTPA, BCAS1, BNIPL, CFI, MOB3A, TM4SF1, SNX3, BMP4, PPM1A, CD83, UGT2A2, ZNF267, JADE3, ANG, SNTB2, ICMT, ZNF726, VMO1, SHOC1, QRFPR, WWP2, NPAS1, NRROS, DDX4,
RHOJ, LRRC61, DNAAF2, ASL, FCRL1, HSPE1, INVS, HEXD, PPIE, SPPL2C, POFUT1, ASB1, MMP27, ABCB10, RASSF1, CUBN, FTMT, POLE, AIRIM, TMEM154, TAS2R46, HOXB13, CETN1, CFAP141, IRF6,
PIGL, LMLN, LTA4H, STAG3, LIMK1, FAM149A, IRAK3, ITGAD, GPT2, SETX, MAST2, SLC35E3, NSUN6, CIMIP5, LTN1, ATP2B3, CCL28, UBAP2, SLCO4C1, C4orf46, DRC11, MYBPH, RTL8B, ARRB2, AMTN,
NSUN3, TMEM33, DDX60, RTN3, HCRTR1, SLC35A5, ZNF773, MAP2K3, GPR20, CD300C, MED1, IFT52, TYSND1, GUCY2F, ACTL7B, EPHX3, TCERG1, UGDH, TRMT13, TRAF4, LEFTY2, FOXJ1, POLR2M, CDHR4, BCL10,
MAPT, RENBP, HPF1, ANGPTL4, THADA, MTMR2, OR10Q1, MSTO1, CFAP20DC, CCDC78, TMX1, NBR1, SOX6, SMAP2, LMO1, C1R, YARS2, SPACA9, GJB3, NT5C3A, ARFGEF2, POPDC3, ANKUB1, SLC24A4, TRIM66,
TAB1, VWA5B2, TUBAL3, ANGPTL3, CSTF2, NCAPH2, LRRC24, TBC1D32, GSTO2, ATRIP, NEXN, ADGRV1, CRAT, TUBGCP3, TPRG1L, SLC6A4, RAB11A, HEXIM2, SNX30, DUS2, DRC3, SRI, GABPB1, MASTL, THAP4,
SPX, TAS2R10, EPHB4, HCRTR2, CHAT, PMVK, PPP1R3D, CASTOR2, ADH4, ANXA10, SAPCD2, PBK, SPINK1, FERMT2, CMA1, RTEL1, TM2D3, SPATA18, TRPA1, TMEM126A, GABRR1, RAB9A, ZNF23, MAP1S, PADI4,
MRM3, ANKRD24, PDIA2, LAMP3, MAP7D3, NSMAF, SLC8A3, VAMP4, UBE2J1, DNAH12, SH2D6, XPO6, DNAJC27, CDHR2, GPALPP1, TMEM67, ATAD3A, XRCC3, GPR183, PAFAH1B3, PCDHAC1, NME5, GEM, CASP9, NFKBIL1,
GSTM3

Low expression (235):
MSTN, DAZ2, FGFBP3, PRKAA2, RPA3, BCL7C, KRT24, C8orf74, KCTD21, RBP1, FAIM, MMRN1, IL18, YIPF7, BRPF3, TIAM2, TRIM47, LIPG, ATP10A, ACER1, ATP6V0D2, ZDHHC18, ERMAP, BCL2L11, NRXN1,
KRT1, HPSE, CAV2, DUSP13B, XPA, HBP1, LCMT2, PARD3B, ZBTB44, BCL9L, ORC5, ADAM20, RHOH, IGFBP1, RNF182, SLC3A2, TIPE1, BUB1, REM2, FOXR1, MYBPC2, STXBP2, FBXO6, NAT8, MATN2,
TDRD3, NPPC, BLVRB, COMMD1, PCDH8, CALML4, SYCP2, SP6, LLPH, PROC, FOXF1, BCL2L10, FBXO17, CNTF, IL17RA, TMEM202, SEPTIN6, TAB2, FRZB, ACOT9, TRIB1, KCNV1, CD28, OR9A2, RASL11B,
MPZL2, CYP4A11, CCNB1, VNN1, FAM90A1, GCM1, MANBAL, SULT1B1, TMEM101, NMT2, CNKSR2, PSMD8, FGF8, DPEP1, CTNND1, SORCS2, SELENBP1, INF2, COX7A1, PPFIA2, KCNS2, B3GNT2, LIPF, GBP4, SMARCAD1,
RGS12, XKR7, OPLAH, HABP2, SLC4A11, IPMK, DDAH2, ADGRE1, GPR119, MUC13, LKAAEAR1, CINP, STX2, HEATR6, TAS2R39, TMEM52B, MAP3K21, KNG1, SIM1, NAT2, HEPH, FOXO1, UMOD, GUCA1B, ATAD5,
C11orf24, NR2C2AP, FNDC3B, FCMR, HIVEP3, NRAS, LIN54, PRMT6, CIAO3, CHMP2B, HAS1, IFI44L, SIL1, CD86, CFD, CD22, SHB, CLBA1, PCDHGA6, MTHFD1L, ISLR, HOXD12, DZIP1L, PPAT, KPRP,
ADGRA2, C1orf56, UQCRQ, DEGS2, MAGT1, METTL21C, PHF21B, CCHCR1, OIP5, ZNF362, PCDHGA3, QRFP, PRKD3, CRP, FBXW9, UNC5C, SYNGR4, CLDN8, CYP3A7, RNF167, HYAL3, UGT2B10, LCLAT1, FSCN3, RRH,
MS4A5, NAALAD2, ALKBH1, XRCC2, LRRIQ3, UGT2A3, NLRX1, MOB1B, CRIPTO, TM4SF4, PARP14, TXNDC2, ROR2, C2orf80, C19orf25, CYB5D2, SON, HSPB2, IFNB1, POLR2G, HGFAC, ASB11, MMP23B, RAB5IF, SEC16B,
KCTD20, SORBS2, FABP6, RBM44, EQTN, ITGB3BP, INSRR, NDP, TEX12, MERTK, VSIG10, FURIN, CYP3A5, CORO1A, METTL22, BRD2, IZUMO1, MBL2, FANCB, POLR1F, PDE6A, NOP16, ARHGEF5, RIPOR3, ALOX12,
CXCR5, EXO5, CAV3, CCDC122, MYOZ1, ZCCHC3, RRP36, GSTM5, OSR1, ZNF32

Set: m1Lim (VL) part of the periaqueductal gray
